# membrane raft

Organism: Xenopus laevis
Source: Gene Ontology annotations
Aspect: cellular component
Evidence codes: IEA electronic annotation; ISS sequence or structural similarity

Any of the small (10-200 nm), heterogeneous, highly dynamic, sterol- and sphingolipid-enriched membrane domains that compartmentalize cellular processes. Small rafts can sometimes be stabilized to form larger platforms through protein-protein and protein-lipid interactions.

Genes annotated directly (4):
- pi4k2a.L (phosphatidylinositol 4-kinase type 2 alpha L homeolog): located in, ISS; IEA
- kcnq1.L (potassium channel, voltage gated KQT-like subfamily Q, member 1 L homeolog): located in, ISS; IEA
- eeig1.L (EEIG family member 1 L homeolog): located in, ISS
- lamtor1.S (late endosomal/lysosomal adaptor, MAPK and MTOR activator 1 S homeolog): located in, IEA; ISS

Genes annotated directly: located in, IEA (38):
taok3.S cd36.S adgrg1.L cav1.L park7.S lrp6.L tgfbr2.L tgfbr2l.L pag1.S faim2.L plcg2.L cd36.L dpp4.S kcnq1.S park7.L pag1.L smurf2.L smurf2.S plpp1.L emp2.S fas.L cav1.S bcl10.S plpp3.L bace1.S
plpp3.S bcl10.L vdac1.S inpp5d.L emp2.L tgfbr2.S faim2.S vdac1.L adcy8.L bace1.L tgfbr1.S taok3.L adcy8.S

Further genes annotated to more specific terms (28):
- entpd1.L (ectonucleoside triphosphate diphosphohydrolase 1 L homeolog)
- lipe.L (lipase, hormone-sensitive L homeolog)
- cav3.2.L (caveolin 3, gene 2 L homeolog)
- XB5932841.L (provisional ortholog of caveolin 2 L homeolog)
- htr2a.L (5-hydroxytryptamine (serotonin) receptor 2A, G protein-coupled L homeolog)
- fxyd1.L (FXYD domain containing ion transport regulator 1 L homeolog)
- cavin1.S (caveolae associated protein 1 S homeolog)
- cav2.L (caveolin 2 L homeolog)
- scarb1.S (scavenger receptor class B member 1 S homeolog)
- cavin2.L (caveolae associated protein 2 L homeolog)
- cavin4.S (caveolae associated protein 4 S homeolog)
- fxyd1.S (FXYD domain containing ion transport regulator 1 S homeolog)
- cav3.L (caveolin 3, gene 1 L homeolog)
- lipe.S (lipase, hormone-sensitive S homeolog)
- nos3.L (nitric oxide synthase 3 L homeolog)
- pacsin2.S (protein kinase C and casein kinase substrate in neurons 2 S homeolog)
- adra1a.L (adrenoceptor alpha 1A L homeolog)
- cav2.S (caveolin 2 S homeolog)
- XB5932841.S (provisional ortholog of caveolin 2 S homeolog)
- adra1b.S (adrenoceptor alpha 1B S homeolog)
- cavin1.L (caveolae associated protein 1 L homeolog)
- XB5922676.S (provisional ortholog of caveolin 3 S homeolog)
- adra1a.S (adrenoceptor alpha 1A S homeolog)
- cav3.2.S (caveolin 3, gene 2 S homeolog)
- cavin2.S (caveolae associated protein 2 S homeolog)
- entpd1.S (ectonucleoside triphosphate diphosphohydrolase 1 S homeolog)
- htr2a.S (5-hydroxytryptamine (serotonin) receptor 2A, G protein-coupled S homeolog)
- scarb1.L (scavenger receptor class B member 1 L homeolog)

Identifier: GO:0045121
Synonyms: lipid raft
Parent terms: is a membrane microdomain
Child terms with annotated genes: plasma membrane raft (33)
